Transcription factor: ZNF705G (zinc finger protein 705G)
Species: Homo sapiens
Database: ChEA3 tissue library, hematopoietic
Content: genes co-expressed with the factor in samples of this tissue

Co-expressed genes (300):
AF213884.1, ZNF705B, RP11-468N14.12, OR52E3P, IGHVIII-5-2, RP11-359P14.3, KRTAP10-5, SOD2P1, RP11-882I15.1, SNRPGP6, SNRPCP1, RP11-140C18.2, H2AC3P, NUP210P1, VN1R9P, OR6C74, AC018634.9, RP11-296I10.5, PGR, H2AB2, MTCO1P21, RP11-175M2.1, MTCO1P45, NOS2P1, CDY22P,
AADAC, CBY2, RP4-799G3.2, BTG3P1, RP11-56P9.6, CYP8B1, JCHAINP1, CYCSP4, IFNA1, KRT223P, RP11-366M4.8, RP11-1252D15.1, PSMA2P1, RP11-56P9.5, ME2P1, RP11-31K23.1, USH1G, ECM1P1, DDX43P2, NUTF2P2, RP11-754I20.3, GXYLT1P4, NTAN1P3, RIT2, CH17-248H7.2,
RP5-1121H13.1, RP11-453N3.1, RP11-679I18.4, CCER1, SLC2A2, KRT18P18, OR4A2P, RPL7P45, RP11-153M7.3, MTCO2P7, NCMAP, AC104057.1, KB-1247B1.1, CARD14, SGO1P1, XXBAC-BPG34I8.3, PNLIPRP2, COX6CP15, C10orf53, RP11-113K21.1, PROS2P, RP11-129H15.1, RP3-454G6.2, CST9L, RAD51AP2,
RP11-613E4.5, HCG22, KRT18P51, SVEP1, RBM22P12, OR11I1P, RP11-288G3.4, C8A, TEX26, ATP1B1P1, AC007618.3, RP11-730A19.7, SHROOM2, TCP1P1, RYKP1, TTC39A, AKAIN1, QNG1, DRD1, ZNF705EP, KRTAP5-8, ARPC3P2, LIMD1, RP11-436M15.1, THOC1,
ANAPC5, RP11-24C14.1, RP11-262H14.5, TRIM51JP, TTC36, NF1P1, AC006335.11, RP11-529A4.4, ATP6V1B1, RP11-114N19.5, PHB1P13, LYARP1, OR8U3, RP11-744H18.1, BEST3, VDAC3P1, RGS7BP, CKM, LPAL2, TUBBP9, TECRL, RP11-109L13.1, TMEM128, HSPD1P18, RASSF7,
TMEM260, SLFN12, GPR33, ANKRD36C, RP11-56P9.10, ELOBP2, SPACA9, ACAD11, SOX5, SLC25A3P2, RPS6P2, SF3A3P1, SLC25A5P2, SPACA6, TMEM145, HIF3A, ZNHIT3, SDR42E1, IFNA13, TMEM169, AC007279.2, FGB, ZP3, GK5, SPX,
PLCZ1, ABCC12, LHX9, MLANA, RP11-1396O13.13, STARD10, RP3-422G23.4, CGNL1, RP11-342F17.1, HLA-L, ANO2, GALNTL5, NECTIN4-AS1, RBFOX1, CNTN6, CDC50CP, IFT38, CDH17, GRB14, SCMH1, NF2, PCDH19, PRR13P7, ABCA4, RNASE13,
DHX32, CDC27P3, AC004980.7, AC104131.1, RP11-206F17.2, PHF21A, BCL7C, BMS1P21, RP11-305O4.2, TTC34, INTS7, CENPV, TMEM213, ZDHHC5, WDPCP, RP5-994D16.11, GOSR1, ASCC1, SLC35F4, TFAP2E, NXPE1, AP1M2, RP11-272G22.2, DSPP, AC066692.3,
PGPEP1L, RP11-359P18.8, IL9RP4, RP11-500M10.1, ZNF394, AC005682.6, PIK3R4, RP11-680H20.1, MT1HL1, AUNIP, PHB1P9, HMGB3P17, NOC2L, MTCO1P8, MARCHF9, INSYN2A, RP11-495P10.9, RP11-90D4.4, SNAPC5, HSPA8P16, FAHD2CP, CH507-152C13.4, PRSS29P, GLCE, ZNF669,
DHRS7C, SALL4P7, CRIPTOP1, ELMO1, AC092718.1, RP11-448N3.1, UGT1A2P, SRIP1, ZNF267, RP11-432M8.13, PGBD4P5, IFNNP, RP11-693I21.1, ZSCAN29, DEFB118, RP11-15H7.2, KRTAP10-8, PPP1R2P1, PRSS56, AC005077.14, CACNG1, RP11-273P3.1, RP11-168P6.2, PGM5P2, CALB1,
OR4N4, OLIG2, SPATA25, HMGB3P3, TFPI, ALG1L14P, DDX53, PTPRJ, SMAD7, FBXO33, HNRNPRP1, TSPAN12, TTC39DP, AC171558.1, MIGA1, AC006042.8, SMAP2, TOX3, GMCL1P2, RP11-256G5.1, TAF12, RP11-777B9.4, TAS2R40, GADL1, TTC1,
TEX13C, SPDYE11, RPH3A, PHB1P19, DYNC2LI1, MTND4P33, ELL2P2, SPDYE8, MMD2, Z98941.1, RP11-294O2.1, SPDYE9, SIGLEC20P, ARL6IP1P1, SOD1P1, PFN1P12, ZC3H7B, RP11-505K9.3, MAN1A2P1, C4orf51, PPP1R2P2, RHEX, SIM2, RP11-463M14.1, COL25A1
